# SOX12 (SRY-box transcription factor 12)

Organism: Homo sapiens
Source: ChEA3 tissue library, skin
Content: genes co-expressed with the factor in samples of this tissue

Co-expressed genes (300):
CTB-50L17.10, NLGN2, FAM234A, SIX5, BTBD2, ZBTB12, TAF6, MLLT1, NME4, CALM3, MEGF8, FAM171A2, DBN1, SELENON, MED16, PTMS, SCAMP4, MAP1S, ZNF358, CARM1, ENTREP3, MAGED4B, KHSRP, SCAF1, TCF3,
RAB11B, PTOV1, MTA1, RTL8C, TMEM184B, SMARCB1, SPINDOC, PCGF2, PRKCSH, PKN1, SYNGAP1, CTXN1, RANBP3, PAK4, PIK3R2, DLG4, CHERP, LRP3, MBD3, GRAMD1A, LLGL1, SF3A2, CD276, PELP1, ZNF865,
PIP5K1C, DEAF1, MGRN1, PRKACA, SORBS3, CCDC106, GGT7, TMEM240, ZNF579, CNOT3, GDI1, FGFR1, SETD1A, CRTC1, GNA12, LRFN3, APBB1, LMF2, NUCB1, PCSK4, ABL1, CIZ1, TEAD2, RNF26, NUMBL,
ZC3H18, FZD2, AP3D1, TBKBP1, TAB1, CDK16, CYB5R3, ZYX, ARHGEF25, FLOT1, ZSWIM9, ADGRB2, WIZ, CEP131, PRRC2A, MCRIP1, ANKRD13B, MBOAT7, MED25, ITM2C, MAPK8IP1, ISYNA1, WDR6, SRRT, NAT14,
STRN4, IRF2BP1, BAG6, RAB11FIP3, LZTS2, PCBP1, SYDE1, PPP4C, RAVER1, ZNF444, LIMK1, RABL6, PGAP6, FOXP4, PRAF2, GDF1, GNAS, BRSK1, ZNF428, MAZ, MEN1, HCFC1, REPIN1, TBC1D13, TIMELESS,
FGD1, SGTA, SERPINH1, GTF2F1, TBC1D10B, USP11, DMPK, MAP2K2, BCAR1, CUEDC1, MDK, TMEM198, SAMD1, PHGDH, LRFN4, POFUT2, CPSF1, MAPK7, SHISA5, EPN1, BSG, MTSS2, ZNF777, OBSL1, GRINA,
HS6ST1, RP11-364B14.3, SLC39A7, SPHK2, GANAB, NECTIN2, B4GAT1, EHMT2, RING1, PPP5C, BCL2L12, SF3A1, GFER, ADAMTS7, DTX3, ARHGDIA, DVL2, NCLN, ZNRF2P1, DIRAS1, CSNK1G2, GFOD3P, RNPS1, ATN1, NYAP1,
PRCC, ZC3H7B, FKBP8, CDIPT, KDELR1, MAGED1, TTYH3, CAPZB, PLPPR2, MARCKSL1, TCEA2, RBPMS, PDLIM7, CBARP, SPATC1L, INPPL1, GLIS2, CLIP2, VARS2, NUP62, CDT1, P3H3, SLC4A2, HNRNPUL2-BSCL2, CTIF,
MYL9, ZMYM3, SCYL1, GPR137, LOXL1, PPP2R1A, ZBTB45, ARL2, FKBP10, POLR2E, CFL1, NELFB, PRXL2B, FAM50A, ATXN2L, PNPLA6, TMEM94, LL0XNC01-240C2.1, PXDN, SLC25A1, SPEG, MED22, SART1, AP2A1, CAPN5,
RAB1B, GPAA1, TADA3, AKT1S1, PIGQ, CARHSP1, RFNG, VEGFB, WFS1, NFATC4, NACAD, SF3B4, SDF4, RBM42, MAST2, CREB3L1, GSK3A, KCTD17, GNAI2, SMO, SHKBP1, LONP1, BOD1, MAPK3, CERCAM,
SV2A, PTK7, EFNA2, ARHGAP39, MYH10, TRIM28, ZNF618, B3GALT6, MAF1, NR2F6, CTBP1, DOT1L, PTBP1, PLOD3, MEX3D, CNTNAP1, H2AX, SF1, KIF3C, GPS1, TCF7L1, SMARCA4, EVI5L, EHD2, SLC39A3,
SIPA1, SSBP3, TFE3, REEP2, POLD1, MFGE8, PCBP2, SUPT5H, THY1, SF3B2, ANP32B, CLIP3, HIRA, GNA11, HCFC1R1, CDK11B, JMJD8, CDC42EP1, MEIS3, BRSK2, PKN3, MADCAM1, KIF7, NACC1, PATZ1
